neuronal stem cell population maintenance
Macaca mulatta, Gene Ontology annotations

Any process in by an organism or tissue maintains a population of neuronal stem cells.

Identifier: GO:0097150
Parent terms: is a stem cell population maintenance
Aspect: biological process
Evidence codes: IEA electronic annotation

Genes annotated directly: involved in, IEA (9):
CDH2 DLL1 HES1 HES5 JAG1 MMP24 NOTCH1 PROX1 REST
